regulation of membrane tubulation
Saccharomyces cerevisiae S288C, Gene Ontology annotations

Any process that modulates the frequency, rate or extent of membrane tubulation.

Identifier: GO:1903525
Synonyms: regulation of plasma membrane tubulation
Parent terms: is a regulation of plasma membrane organization
Regulates: regulates plasma membrane tubulation
Aspect: biological process
Evidence codes: IDA direct assay

Genes annotated directly (1):
- CMD1 (calmodulin): involved in, IDA PMID:27093085
